Endothelial cells, Colon
Homo sapiens, singleCellBase

Subtypes: Fibroblasts_endothelial cells
Papers: Structural Remodeling of the Human Colonic Mesenchyme in Inflammatory Bowel Disease | Mucosal Profiling of Pediatric-Onset Colitis and IBD Reveals Common Pathogenics and Therapeutic Pathways | Lineage-dependent gene expression programs influence the immune landscape of colorectal cancer | Adaptable haemodynamic Endothelial cellss for organogenesis and tumorigenesis
Tissue: Colon

Markers, PMID 30270042 (1):
PECAM1

Markers, PMID 31730855 (37):
- ADCY4 (adenylate cyclase 4)
- ADGRL4 (adhesion G protein-coupled receptor L4)
- BCAM (basal cell adhesion molecule (Lutheran blood group))
- CD320 (CD320 molecule)
- CD34 (CD34 molecule)
- CD93 (CD93 molecule)
- CDH5 (cadherin 5)
- CLDN5 (claudin 5)
- CYYR1 (cysteine and tyrosine rich 1)
- DIPK2B (divergent protein kinase domain 2B)
- ECSCR (endothelial cell surface expressed chemotaxis and apoptosis regulator)
- EHD4 (EH domain containing 4)
- EMCN (endomucin)
- ESAM (endothelial cell adhesion molecule)
- FLT1 (fms related receptor tyrosine kinase 1)
- GIMAP4 (GTPase, IMAP family member 4)
- GIMAP6 (GTPase, IMAP family member 6)
- GIMAP7 (GTPase, IMAP family member 7)
- ICAM2 (intercellular adhesion molecule 2)
- KDR (kinase insert domain receptor)
- MMRN2 (multimerin 2)
- MYCT1 (MYC target 1)
- PECAM1 (platelet and endothelial cell adhesion molecule 1)
- PLVAP (plasmalemma vesicle associated protein)
- PODXL (podocalyxin like)
- RAMP2 (receptor activity modifying protein 2)
- RAMP3 (receptor activity modifying protein 3)
- RBP7 (retinol binding protein 7)
- RNASE1 (ribonuclease A family member 1, pancreatic)
- ROBO4 (roundabout guidance receptor 4)
- SLCO2A1 (solute carrier organic anion transporter family member 2A1)
- SOX18 (SRY-box transcription factor 18)
- SR
- TIE1 (tyrosine kinase with immunoglobulin like and EGF like domains 1)
- TM4SF18 (transmembrane 4 L six family member 18)
- TSPAN7 (tetraspanin 7)
- VWF (von Willebrand factor)

Markers, PMID 31730855 (37):
- ADCY4 (adenylate cyclase 4)
- ADGRL4 (adhesion G protein-coupled receptor L4)
- BCAM (basal cell adhesion molecule (Lutheran blood group))
- CD320 (CD320 molecule)
- CD34 (CD34 molecule)
- CD93 (CD93 molecule)
- CDH5 (cadherin 5)
- CLDN5 (claudin 5)
- CYYR1 (cysteine and tyrosine rich 1)
- DIPK2B (divergent protein kinase domain 2B)
- ECSCR (endothelial cell surface expressed chemotaxis and apoptosis regulator)
- EHD4 (EH domain containing 4)
- EMCN (endomucin)
- ESAM (endothelial cell adhesion molecule)
- FLT1 (fms related receptor tyrosine kinase 1)
- GIMAP4 (GTPase, IMAP family member 4)
- GIMAP6 (GTPase, IMAP family member 6)
- GIMAP7 (GTPase, IMAP family member 7)
- ICAM2 (intercellular adhesion molecule 2)
- KDR (kinase insert domain receptor)
- MMRN2 (multimerin 2)
- MYCT1 (MYC target 1)
- PECAM1 (platelet and endothelial cell adhesion molecule 1)
- PLVAP (plasmalemma vesicle associated protein)
- PODXL (podocalyxin like)
- RAMP2 (receptor activity modifying protein 2)
- RAMP3 (receptor activity modifying protein 3)
- RBP7 (retinol binding protein 7)
- RNASE1 (ribonuclease A family member 1, pancreatic)
- ROBO4 (roundabout guidance receptor 4)
- SLCO2A1 (solute carrier organic anion transporter family member 2A1)
- SOX18 (SRY-box transcription factor 18)
- SR
- TIE1 (tyrosine kinase with immunoglobulin like and EGF like domains 1)
- TM4SF18 (transmembrane 4 L six family member 18)
- TSPAN7 (tetraspanin 7)
- VWF (von Willebrand factor)

Markers, PMID 31730855 (34):
A1BG, A2M, AAMDC, ABCA1, ABCA6, ABCA8, ABCC4, ABI2, ABI3BP, AC007246.3, AC013461.1, ACKR3, ACTA2, ACTN1, ACTN4, ACVRL1, ADAM15, ADAM28, ADAM9, ADAMDEC1, ADAMTS1, ADAMTS4, ADAMTS5, ADD1, ADD3,
ADGRA2, ADGRL2, ADGRL3, ADH1B, ADH5, ADIRF, ADM, AEBP1, AFAP1

Markers, PMID 32451460 (1):
- DCN (decorin)

Markers, PMID 32908310 (3):
- PECAM1 (platelet and endothelial cell adhesion molecule 1)
- KDR (kinase insert domain receptor)
- VEcad
